Organism: Homo sapiens
Source: DSigDB
Evidence: PubChem bioassay activity

Targets (1):
- ESR1 (estrogen receptor 1): Potency 53.4869 uM

Compound: 1-CHLORONAPHTHALENE
